Organism: Drosophila melanogaster
Source: Alliance of Genome Resources disease annotations
Evidence codes: IEA electronic annotation

Associated genes (2):
- Elp4 (Elongator complex protein 4): implicated via orthology, IEA based on ELP4 (Hsa)
- toy (twin of eyeless): implicated via orthology, IEA based on PAX6 (Hsa)

Further genes annotated to more specific terms (1):
- Itpr (Inositol 1,4,5,-trisphosphate receptor)

Disease: aniridia
An iris disease that is characterized by a complete or partial absence of the colored part of the eye.
Identifier: DOID:12271
Synonyms: absent iris; AN; aplasia of iris; congenital aniridia; irideremia; isolated aniridia
Parent terms: is a iris disease; is a Hereditary Eye Diseases; is a Eye Abnormalities
Child terms with annotated genes: aniridia 1 (1); Gillespie syndrome (1); WAGR syndrome (1)
